Organism: Homo sapiens
Source: MSigDB 2026.2.Hs, Human Phenotype Ontology

Members (1003):
AAGAB, AARS1, ABCA5, ABCC9, ABL1, ACD, ACOX1, ACP5, ACSL4, ACTA1, ACTL6B, ACVR1, ADAM17, ADAMTS10, ADAMTS15, ADAMTS2, ADAMTS3, ADAMTSL2, ADAT3, ADNP, AEBP1, AFF3, AGA, AGO2, AGXT,
AHCY, AHDC1, AIMP2, AIP, AIRE, AKT1, ALDH3A2, ALKBH8, ALMS1, ALPL, ALX3, ALX4, AMBN, AMELX, AMER1, AMMECR1, AMOTL1, AMTN, ANAPC1, ANKH, ANKRD11, ANOS1, ANTXR2, AP3B1, AP3B2,
APC, APC2, APCDD1, ARHGAP29, ARHGEF38, ARID1B, ARID2, ARL6, ARSB, ARSK, ARVCF, ASCC3, ASCL5, ASL, ASPH, ASXL3, ATP1A2, ATP1A3, ATP6V0A2, ATP6V1A, ATP6V1B2, ATP6V1E1, ATR, ATRIP, ATRX,
ATXN7L3, AXIN2, B3GALT6, B3GAT3, B3GLCT, B4GALT7, BANF1, BAP1, BAZ1B, BBIP1, BBS1, BBS10, BBS12, BBS2, BBS4, BBS5, BBS7, BBS9, BCAS3, BCL11B, BCOR, BLM, BMP1, BMP2, BMP4,
BPTF, BRAF, BRCA1, BRD4, BRF1, BUD23, C12orf57, C1R, C1S, C2CD3, CA2, CACNA1A, CACNA1B, CACNA1C, CACNA1I, CACNA2D1, CAMK2B, CAMTA1, CARS1, CAV1, CBFB, CBS, CCBE1, CCDC134, CCDC141,
CCDC28B, CCDC47, CCDC8, CCN2, CCR6, CDC42, CDC42BPB, CDH1, CDH11, CDH3, CDK10, CDK13, CDK19, CDK5RAP2, CDON, CDSN, CELF2, CENPE, CEP152, CEP19, CEP290, CEP295, CEP63, CEP85L, CERT1,
CFAP418, CHD3, CHD6, CHD7, CHRNE, CHRNG, CHST3, CHSY1, CKAP2L, CLCN7, CLDN1, CLDN16, CLDN19, CLEC7A, CLIP2, CLP1, CLPB, CLTC, CNKSR2, CNNM4, CNOT1, CNOT2, CNTNAP2, COBLL1, COG6,
COL11A1, COL17A1, COL1A1, COL1A2, COL2A1, COL3A1, COL5A1, COL5A2, COL7A1, COL9A2, COMT, COX4I2, COX7B, CPAP, CPLX1, CREB3L1, CREBBP, CRIPTO, CRLF1, CRTAP, CSTB, CTBP1, CTC1, CTCF, CTDP1,
CTNNB1, CTNND1, CTSC, CTSK, CUL4B, CUL7, CUX1, CYFIP2, CYP27B1, CYP2R1, DALRD3, DBR1, DCAF17, DCC, DCHS1, DDB2, DDR2, DDX59, DEPDC5, DHCR7, DHDDS, DHODH, DHRS3, DHX37, DIAPH1,
DISP1, DKC1, DLG1, DLL1, DLX3, DLX4, DMP1, DNA2, DNAJC21, DNAJC30, DNM1, DNMT3A, DOCK3, DOCK7, DPF2, DPH1, DPH2, DPH5, DPM2, DPP6, DRG1, DSC3, DSE, DSG4, DSP,
DSPP, DUSP6, DVL1, DVL3, DYNC2LI1, DYRK1A, EDA, EDA2R, EDAR, EDARADD, EDN1, EDNRA, EEF1A2, EFEMP1, EFL1, EFNB1, EHMT1, EIF2S3, EIF4A3, EIF4H, ELANE, ELMO2, ELN, EMC10, EMX2,
ENAM, ENPP1, EP300, EPS8L3, ERCC1, ERCC2, ERCC3, ERCC4, ERCC5, ERCC6, ERCC8, EVC, EVC2, EXOSC5, EXT1, EYA1, FAM111A, FAM20A, FAM20C, FARS2, FAT4, FBN1, FBXO22, FBXO28, FEM1B,
FERMT1, FEZF1, FGD1, FGF10, FGF12, FGF17, FGF23, FGF3, FGF8, FGFR1, FGFR2, FGFR3, FGFRL1, FIG4, FKBP10, FKBP6, FLCN, FLNA, FLNB, FLRT3, FN1, FOSL2, FOXC1, FOXG1, FOXH1,
FRAS1, FREM1, FREM2, FUCA1, FZD2, FZR1, GABBR2, GABRA2, GABRA5, GABRB2, GABRG2, GALNS, GALNT3, GAS1, GATA1, GATAD2B, GBA1, GDF5, GFI1, GFPT1, GHR, GJA1, GJA5, GJA8, GJB2,
GJB6, GLB1, GLI1, GLI2, GNAI3, GNAQ, GNAS, GNB2, GNRH1, GNRHR, GON7, GORAB, GP1BB, GPC3, GPR101, GPR68, GRB10, GREM2, GRHL2, GRHL3, GRIA3, GRIN2D, GRIP1, GTF2E2, GTF2H5,
GTF2I, GTF2IRD1, GTF2IRD2, GTF3C3, GTPBP2, GUSB, H19, H4C5, HACD1, HBB, HCCS, HCN1, HDAC4, HDAC8, HECTD4, HEPHL1, HERC2, HESX1, HIRA, HIVEP2, HK1, HLA-DQA1, HLA-DQB1, HLA-DRB1, HMBS,
HMGA2, HMGB3, HNRNPH1, HNRNPK, HOXC13, HRAS, HS2ST1, HS6ST1, HSPA9, HSPG2, HUWE1, IDS, IDUA, IFIH1, IFITM5, IFNG, IFT122, IFT140, IFT172, IFT27, IFT43, IFT52, IFT57, IFT74, IGF2,
IKBKG, IKZF2, IL11RA, IL17F, IL17RA, IL17RC, IL17RD, IL1RAPL1, IL6ST, INPP4A, INSR, IRF5, IRF6, IRX5, ITGA6, ITGA7, ITGB2, ITGB4, ITGB6, ITPR1, ITPR3, JKAMP, JMJD1C, KANSL1, KAT6A,
KAT6B, KATNB1, KCNA2, KCNB1, KCNC2, KCNE5, KCNH1, KCNH5, KCNJ2, KCNJ5, KCNK9, KCNMA1, KCNN3, KCNQ1OT1, KCTD1, KDF1, KDM1A, KDM5A, KDM5C, KDM6A, KDM6B, KIAA0753, KIDINS220, KIF15, KIF1C,
KIF7, KIFBP, KISS1, KISS1R, KLK4, KMT2A, KMT2C, KMT2D, KRAS, KREMEN1, KRT14, KRT5, KRT71, KRT74, KRT81, KRT83, KRT85, KRT86, LAGE3, LAMA3, LAMB3, LAMC2, LARP7, LBR, LEF1,
LEMD2, LEMD3, LETM1, LGI4, LIFR, LIMK1, LIPH, LMBRD2, LMNA, LMNB1, LMX1B, LONP1, LOX, LPAR6, LRP4, LRP5, LRP6, LRRC7, LTBP2, LTBP3, LYST, LZTFL1, MADD, MAF, MAGEL2,
MAN2B1, MAP2K1, MAP2K2, MAP3K20, MAP3K7, MAPK1, MAPRE2, MARS1, MASP1, MAU2, MBD5, MBTPS2, MCOLN1, MCTP2, MDGA2, MECP2, MED12, MED13L, MED16, MED27, MEGF8, MEIS2, MESD, METTL27, MGAT2,
MIA3, MID1, MIR140, MKKS, MKRN3, MKS1, MLXIPL, MMP1, MMP13, MMP20, MOCS3, MPLKIP, MSX1, MSX2, MTM1, MTX2, MUSK, MYH3, MYL2, MYMX, MYOD1, NAA10, NAA20, NAA80, NALCN,
NARS1, NAV3, NCF1, NDNF, NDST1, NDUFB11, NECAP1, NECTIN1, NECTIN4, NEDD4L, NEK1, NELFA, NF1, NFIX, NFKBIA, NGF, NHLH2, NHP2, NHS, NIN, NIPBL, NKX2-1, NKX6-2, NMNAT1, NODAL,
NONO, NOP10, NOTCH2, NOTCH3, NPAP1, NPHP1, NPM1, NRAS, NSD1, NSD2, NSDHL, NSMCE2, NSMF, NTRK1, NTRK2, NUP107, NUP133, NUP85, NUS1, NXN, OBSL1, OCA2, OCRL, ODAPH, OFD1,
ORAI1, ORC1, OSGEP, OSTM1, OTUD5, P3H1, P4HB, PACS1, PACS2, PAK2, PARN, PARS2, PAX1, PAX9, PCGF2, PCNT, PCYT1A, PDE4D, PDGFRA, PEPD, PERP, PEX1, PEX6, PGAP1, PGM2L1,
PHEX, PIGA, PIGB, PIGF, PIGG, PIGK, PIGL, PIGS, PIGT, PIK3C2A, PIK3CA, PIK3R1, PITX2, PKP1, PLCB4, PLCH1, PLEC, PLEKHM1, PLG, PLK4, PLOD1, PLOD3, PLXNA1, PLXND1, PNPLA6,
POC1A, POF1B, POLD1, POLD3, POLR1A, POLR1B, POLR1C, POLR1D, POLR2A, POLR3A, POLR3B, POLR3GL, POLR3K, POP1, PORCN, POU4F1, PPFIA3, PPIB, PPP1CB, PPP1R13L, PPP1R15B, PPP2R3C, PPP2R5C, PPP3CA, PQBP1,
PRDM5, PRIM1, PRKACA, PRKACB, PRKAR1A, PRKD1, PRMT7, PROK2, PROKR2, PRR12, PSMD12, PTBP1, PTCH1, PTCH2, PTDSS1, PTEN, PTH1R, PTHLH, PTPN11, PTPRF, PUF60, PUM1, PURA, PUS7, PWAR1,
PWRN1, PYCR1, PYROXD1, RAB23, RAB3GAP1, RAB3GAP2, RAD21, RAD51, RAI1, RAP1B, RBBP8, RBM28, RBSN, RDH11, RECQL, RECQL4, RELT, REV3L, RFC2, RHOA, RHOBTB2, RIC1, RIGI, RIN2, RIPK4,
RLIM, RMP64, RMRP, RNF113A, RNF13, RNF2, RNU12, RNU2-2, RNU4-2, RNU5B-1, RNU6ATAC, ROGDI, ROR2, RPL10, RPL21, RPS23, RPS6KA3, RREB1, RSPRY1, RTEL1, RUNX2, RUSC2, SACK1H, SATB1, SATB2,
SBDS, SCAPER, SCARF2, SCLT1, SCN1A, SCN3A, SCN4A, SCN8A, SCNM1, SCUBE3, SDCCAG8, SEC23A, SEC24C, SEC24D, SEL1L, SELENON, SEMA3A, SEPHS1, SERPINF1, SERPINH1, SET, SETBP1, SETD1A, SETD5, SFRP4,
SGMS2, SH3BP2, SH3PXD2B, SHANK3, SHH, SHOC2, SIN3A, SIN3B, SIX1, SIX3, SKI, SLC10A7, SLC12A2, SLC13A5, SLC19A1, SLC1A2, SLC24A4, SLC25A24, SLC29A3, SLC35A2, SLC35C1, SLC37A4, SLC38A3, SLC39A13, SLF2,
SMAD2, SMAD3, SMARCA2, SMARCAL1, SMARCD2, SMC1A, SMC3, SMC5, SMCHD1, SMG8, SMOC1, SMOC2, SMS, SNAP29, SNORD115-1, SNORD116-1, SNRPB, SNRPN, SNX10, SNX14, SOBP, SON, SOS1, SOST, SOX10,
SOX18, SOX5, SOX9, SP6, SP7, SPARC, SPART, SPECC1L, SPEN, SPRY4, SRCAP, SRD5A3, SRP19, SSR4, SSUH2, ST14, STAG1, STAG2, STAT3, STIL, STIM1, STX16, STX1A, SUFU, SUMO1,
SYNGAP1, SYNJ1, SZT2, TAC3, TACR3, TAF11, TAF4, TAF6, TANC2, TARS1, TBC1D24, TBC1D32, TBCD, TBCE, TBL1XR1, TBL2, TBX1, TBX3, TBX4, TCF12, TCF4, TCIRG1, TCOF1, TCP1, TECPR2,
TENT5A, TERC, TERT, TFAP2A, TFAP2B, TGFA, TGFB1, TGIF1, THOC6, TINF2, TM2D3, TMCO1, TMEM165, TMEM270, TMEM38B, TNFRSF11A, TNFRSF11B, TNFSF11, TOMM7, TONSL, TP53RK, TP63, TPM2, TPM3, TPRKB,
TRAF3IP2, TRAF6, TRAIP, TRAK1, TRIM32, TRIM37, TRIO, TRIP11, TRMT10A, TRPM4, TRPS1, TRPV3, TSC1, TSC2, TSHZ3, TSPAN7, TSPEAR, TTC7A, TTC8, TTI1, TTI2, TUBGCP2, TWIST1, TWIST2, TYMS,
UBA5, UBE3A, UBE3B, UBE3C, UBR1, UFD1, UFSP2, UPF3B, UROD, UROS, USB1, USP9X, VAC14, VDR, VPS13B, VPS37D, VPS4B, VPS51, WBP4, WDPCP, WDR11, WDR19, WDR26, WDR35, WDR4,
WDR72, WDR73, WNK3, WNT10A, WNT10B, WNT5A, WRAP53, XPA, XPC, XRCC4, XYLT1, XYLT2, YRDC, YWHAG, YY1, ZBTB7A, ZDHHC9, ZEB2, ZFX, ZIC2, ZMPSTE24, ZMYM2, ZNF141, ZNF341, ZNF469,
ZNF526, ZRSR2, ZSWIM6

Set: HP_ABNORMALITY_OF_THE_DENTITION
Abnormality of the dentition. Any abnormality of the teeth. [https://orcid.org/0000-0002-9338-3017]
Exact source: HP:0000164
